MYT1L (myelin transcription factor 1 like)
Homo sapiens, ChEA3 tissue library, retina

Content: genes co-expressed with the factor in samples of this tissue

Co-expressed genes (300):
RAB3C, ADAM22, SLC35F1, GLRA2, KCNA2, CHRNA6, FAXC, RBFOX1, KIF5A, C3orf70, APBA1, SCN8A, ATP6V1G2, ANK3, PHF24, CHRNB2, DLG2, RUNX1T1, ESRRG, ST8SIA3, ARHGAP32, RGS7, GPR149, ADCY8, SLC17A6,
VWC2, PPP1R1C, CELF4, OTUD7A, BSN, SYT13, B3GAT1, NUDT3, PROX1, RAB11FIP4, KIF3C, CACNA2D2, RGS8, TAGLN3, DTX1, KCNQ3, MARK1, CASTOR3P, SOBP, CLVS2, ANKS1A, CAMTA1, CACNG2, CHD5, TRIM2,
ABLIM2, PCDHGC4, TENM2, MAP6, GLT1D1, UNC13A, RAB6B, HSPA12A, NRXN2, MDGA2, CPLX2, NEFL, SV2A, AMER3, LONRF2, CNTNAP5, MAPK10, KCNJ3, SLC8A3, JPH4, RIMKLA, TUB, PRKCB, ASTN1, BRINP1,
HECW1, KLC1, WIPF3, CHRNA4, KANK4, ATCAY, GABBR1, KCNK9, LGALS8, LSAMP, CLASP1, GPR85, ADD2, NRCAM, MTURN, ADARB2, TMOD2, PGBD5, SNAP91, TMEM163, DLGAP1, CNTNAP2, GABRG2, RUNDC3A, CEP126,
CLCN6, RALYL, GRIA4, DNM3, BMERB1, DNM1, RTN1, AGAP1, SCN2A, TUNAR, GDAP1, PTPRN2, SLC24A3, VSTM2A, GRM3, RGS6, MCF2L, GABRB3, DNAJC18, SCRT2, CACNG5, STK32A, INPP5F, ATL1, NIN,
CHGB, DRD5, SCN1A, SYT11, KAT6A, SCRT1, MAP2, SPTSSB, NEFM, KCNC2, SUSD4, FAM161B, TBR1, GNG3, AKAP6, KCNC1, DGCR5, KCNIP1, PCLO, PEX5L, EPB41, TRH, TENM1, RBFOX3, PPM1E,
BRSK2, HECW2, SYN2, KCNAB3, ZNF33A, SYT3, SRRM3, TCERG1L, NMNAT2, CDK14, DSCAM, EPB41L3, MAST1, LINGO1, TUBB2A, SH3BGRL2, ANK2, INA, DIRAS2, TMEM179, RAP1GAP, ST18, RIMS4, TMEM151B, RET,
NCOA1, ABAT, HS6ST3, RUFY3, SAMD14, PLEKHA6, ZYG11B, MARCHF3, NRN1, DPP6, GRIA3, CCDC136, ELMOD1, MAP7D2, FRY, FGF9, TTC9B, MYO5A, ADCY5, MGARP, DNAJC27, RP11-96L14.7, PREX2, GABRA3, PHYHIPL,
NDRG4, IGLON5, FAM168A, KIF1B, CADM3, SULT4A1, KCND3, MAPRE2, CAMK2B, PTCH1, ANGEL1, FNDC9, B3GALT2, CNTFR, CLASP2, SRGAP3, SOX5, TSPYL5, KIF3A, GIGYF2, SV2C, DOK6, GPR153, TP53AIP1, VSTM2B,
NRXN1, MAGI3, PCBP3, SLC17A8, PLEKHM3, GABBR2, CYRIA, PPP2R2C, AKAIN1, KCNIP4, PNMA3, DOP1A, PPP1R16B, ANKS1B, SYN3, ATP9A, SYT6, GRIA1, UNC5A, TMEM74, RFPL1, HECTD4, ARHGAP44, MEGF10, NCOA2,
FABP6, NOVA1, MADD, PTPRT, NLGN4X, SLC25A12, GPR12, VAMP1, MPO, KIAA1549, LHFPL4, BARHL2, DRD2, MGAT3, SEPTIN6, SYT2, ADGRA1, PWWP2A, ACKR1, TMCC1, LSM11, CKB, ZNF354C, KCNJ9, SLITRK2,
EPM2AIP1, GNAO1, CTTNBP2, AKAP11, RNF157, CABP1, VSNL1, FAIM2, PSD2, TMEM145, KCNH2, ZSWIM5, AMPH, TFAP2B, JAKMIP2, STX1B, PCSK2, TMEM150C, TRIM52, PLPP7, RP3-403A15.5, LRTM2, MAPK8IP2, FGF14, LANCL3
